Transcription factor: NEUROD6 (neuronal differentiation 6)
Species: Homo sapiens
Database: ChEA3, Enrichr query co-occurrence library
Content: the 300 genes that most often appear with the factor in gene lists submitted for enrichment analysis

Co-occurring genes (299):
CACNA1A NEUROD2 BHLHE22 FEZF2 TBR1 NEUROD1 NRN1 BCL11B CCK NNAT LPAR1 GAP43 MYT1L NELL2 SLC17A7 BCL11A PCDH8 STMN2 CPAMD8 FOXG1 NR4A2 ENC1 BDNF NFIB EPHA4
TAC1 GABRA5 SYT1 SCN3B GRIA2 LGALSL SOX11 PLXNA1 RPRM SLC17A6 NPTX2 OLFM1 CADPS2 PCDHA@ RBFOX1 CHGB SATB2 ELAVL4 EPHA5 PCP4 MRTFA CRYM MEF2C SERPINB8 SEZ6L
EGR1 SNAP25 RGS4 TAFA1 GPM6A SST NPY LHX2 SCG2 NPTX1 ZBTB18 DDX11 CDH8 VSNL1 ATP2B4 POU3F2 NEFL ELAVL2 PRDM8 CHD6 GNG2 CRMP1 SPHKAP S100G ARPP21
RTN1 GAD2 CALB1 SLC30A3 SV2B NCALD MPPED1 CAMK2A RPH3A LINGO1 OPCML ST6GALNAC5 GRIN2B SYNPR GABRB3 CACNG3 NR2F1 CBLN2 GABRA2 GRIA1 ROBO2 LY6H CADPS SYT4 DCX
ADCYAP1 ZEB2 NREP GRM5 GAD1 DUSP6 CAMKV GABRA1 NRXN1 STX1A FOS SYT13 PCSK1 KCNJ3 CDH19 LHFPL3 VGF CALB2 ERC2 ADCY1 DLX1 BHLHE40 RUNX1T1 LMO3 CPLX2
DDN CACNA2D3 NPPC CDH13 SOX5 TENM2 SERPINI1 CACNA1E NRP1 NOL3 NOL4 FXYD7 ID2 PLPPR3 CAMK2N1 SYT17 KIT CDK5R1 CBLN1 INSM1 KCNC2 NRSN1 TAGLN3 CUX2 ZIC1
GRIK5 GNG3 MAP1B NCOA3 RASGRP1 BASP1 PXDN SLC12A5 NFIX PPM1E DLGAP2 DPYSL2 KCNF1 KALRN GRIN2A IGSF21 LRRTM1 SLC6A1 PKN1 ISLR2 ROBO1 DCC CCN2 NR4A3 KCNV1
EPHA3 PCSK2 CACNA2D1 LDB2 HCN1 NEFM TCF7L2 PAEP TTC9B MEIS2 CRH MPP2 B3GALT2 PCLO PENK SNCA ZBTB16 ST8SIA3 INA LMO4 CAMK4 DPP6 UCHL1 SYN2 CAMK2B
NRXN3 DCLK1 HS3ST2 HTR2C FABP7 DLGAP1 DPYSL3 RORB NR4A1 LAMP5 RALYL OLFM3 EGR2 CBLN4 GRM3 CELF4 MAL2 PLXNA2 PLCB1 HOOK1 DUSP4 SSTR2 SOX2 GLRA2 POLR2D
NEGR1 SCN2A CPNE4 CHGA CPNE6 CLSTN2 RSPO2 SLC8A1 DAB1 ID4 SERTM1 PROX1 ANO3 SLC24A2 RIMBP2 SYP CDH9 NFIA GALNT9 NELL1 GFAP ST18 BRINP1 TENM1 CNKSR2
PPFIA2 DIRAS2 EGR3 CDH4 HPCAL4 ACTL6B BSN CRHBP LMO1 CDH10 KHDRBS3 SULT4A1 RGS7 SPOCK1 LGI1 CDK5R2 RELN RASL11B SLC1A2 TSHZ3 NR2F2 NRCAM SNCB C1QL3 ITPKA
PTPRU KCND2 HECW1 CARTPT PCDH20 GPRIN1 UNC5D SLITRK1 CNIH3 NSG2 DACH1 PTGS2 ICAM5 CYRIA TRAF3 RGS8 CHN1 PDYN SRRM4 FZD9 SEZ6 POU3F3 GABRG2 PRKCB
